# IRF3 (interferon regulatory factor 3)

Organism: Homo sapiens
Source: ChEA3, ReMap ChIP-seq library
Content: genes near the strongest ChIP-seq peaks of the factor, merged over experiments

Putative targets (1446):
H2AC4, H3C2, H2BC3, H3C3, H4C2, H4C1, H3C1, H1-2, H3C4, H2AC7, H2BC7, H1-1, H4C5, LIN37, U2AF1L4, PSENEN, H4C4, H2BC8, H2AC8, IGFLR1, HSPB6, PROSER3, CKS1B, SHC1, MIR4258,
SWSAP1, FLAD1, H3C6, CNOT3, EPOR, H1-3, PYGO2, NRL, DCAF11, LENG1, TANGO2, ARVCF, ABCA7, LENEP, WDR81, MIR22HG, H2BC14, H2AC14, HNRNPA1, CBX5, H2BC6, H4C6, AGPAT1, RNF5, MIR22,
DDA1, H2AC15, H4C12, H4C11, H2BC15, FLYWCH1, ARHGAP33, H3C10, MIR6833, ABHD8, RAB3A, MPV17L2, KMT2B, EDF1, ZNF689, FITM1, ENSA, H2AC13, TLCD2, H2BC13, HDGFL2, ZSWIM1, PBXIP1, TUBB4B, ACOT8,
ZSWIM3, PRR14, AGER, PLPPR2, H2BC5, H4C7, TEPSIN, H2BC9, NDUFAF8, CEP131, ZNF77, H3C7, MIR6721, PSME1, SLC34A3, H1-4, MAMDC4, H2AC6, H2BC4, MIR4754, RPS5, ZNF837, MATCAP1, RNF224, PHPT1,
TRAF2, FLYWCH2, MRPL34, CYSRT1, EXOC3L1, EMC9, PBX2, E2F4, H2AC11, RNF225, H2BC11, ZBTB3, RAB11B-AS1, ZBTB7B, RAB11B, LINC02560, H4C9, RNF208, MIR4999, H2AJ, PPP1R3E, NFE2, ZNF584, HEXIM1, HEXIM2,
COPZ1, MIR4479, MARCHF2, HOMEZ, CREB3L4, BCL2L2, C22orf39, EGFL8, H3C8, GTPBP6, SPATA25, HIRA, MIR6737, BCL2L2-PABPN1, ACTR1A, MIR7703, SLC39A1, HNRNPR, BCL2L1, H2BC10, SHKBP1, ZSWIM4, PRKACA, SUFU, ZNF436-AS1,
TNRC6B, PPM1B, AP2A1, CRTC2, ZNF436, NIPAL3, MIR185, MTFP1, CARS2, CTSA, LINC00685, ARID2, CIMIP2A, SLC25A25, NAIF1, ING1, PABPN1, H4C16, USHBP1, GPSM3, RNU6-841P, STPG1, ABALON, TPX2, ANKLE1,
NEURL2, ZBTB32, FBRS, CNN2, H2BC12, PIP4P1, U2AF2, RNF31, H2AC12, RNU6-950P, RBM4, AJM1, SIN3A, TSKS, RNF215, MIR3143, MAF1, PSME2, BABAM1, RN7SL619P, ZNF785, ARL16, RNU6-564P, MYL11, ORMDL2,
POLR2G, UFD1, SARNP, FAM117A, HGS, TMEM205, CDC45, TBC1D10B, KAT7, ASF1B, DENND4B, RAB3D, H3C11, H1-5, H2AC16, WDR97, SHARPIN, H4C13, ARAF, CCDC106, ELMO3, TMC4, PLCD3, STPG3, RFWD3,
RBM14-RBM4, RBM14, TOMM40, TTC9C, RBM42, ARHGAP45, P4HB, APEX1, OSGEP, SP2-AS1, PNPO, ACBD4, PNP, HNRNPUL2-BSCL2, HNRNPUL2, CCDC159, LRCH4, ZNF628, ATP5IF1, RAB5B, HNRNPL, NBR1, BRCA1, PPT2-EGFL8, STPG3-AS1,
RNU4-39P, NFATC2IP, ISOC2, PPT2, WBP11, C12orf60, PMEL, RNU6-2, HMGCS1, NLK, SERTAD2, CCT7, FBXO24, KATNB1, BCAS3, PRRT1, H2AC17, PRADC1, H3C12, H2BC17, ZNF555, UBXN6, TMEM259, CDCA3, PASK,
PPP1R3F, ZNF48, USP5, PPP1R7, UBP1, NAT14, DNAJC14, JTB, NDOR1, VCP, TMEM203, PTMA, GTPBP1, BMAL1, RGMB-AS1, ZNF687, MIR328, RAB4B, NELFB, RAB4B-EGLN2, SSC5D, MIRLET7A1, DRC10, TPCN1, CIC,
ZNF581, H4C8, TPRN, MIRLET7F1, SDF2L1, LRRC45, ZNF688, MIR1244-1, MTOR, ZNF580, ATP5F1B, LMBR1L, RNF6, RPL36AL, CENPX, E2F1, MGAT2, DNAJC8, SRF, ETV2, USP16, SNORD59A, PI4K2A, MIR148B, RHPN1,
MIR24-2, RHPN1-AS1, JOSD1, AKAP8L, MIR27A, CALR, MIA, MIA-RAB4B, MIR23A, FANCG, RAB40B, SPG7, OXLD1, PDXP, PAF1, RPLP0, MED29, SNX21, SPAG7, MVD, SNAI3-AS1, PXN-AS1, ANO8, TNNC2, ANKRD11,
DOLPP1, GTPBP3, RGMB, NOL3, CCDC137, PGP, GATAD2B, PRICKLE3, PCK2, ZNF556, SMDT1, RBM27, MORN4, ZBTB5, SNRPD2, LSM4, RNU7-26P, NFE2L1, QPCTL, RN7SL744P, CHASERR, FOXP3, MIR6786, POLR3GL, FOXK2,
ANKRD34A, TYK2, EVI5L, EEF2, SNORD37, ROGDI, MIRLET7D, RWDD2B, JUP, DAPK3, FARSA, RNU12-2P, SNHG10, ZNF775, GPX4, CDK2AP2, COX6B1, SNX15, ARHGDIA, SLC25A28, STAP2, CUTA, JPT2, MIR6515, MIR6864,
MPND, LTBP4, BRICD5, SYNGAP1, ABCB8, MIR4517, UBE2C, H1-6, RNU6-566P, ACTMAP, NARF, SNRPA, MIR6865, PRPF8, PITPNM1, SNORD13P1, SP2, RINL, SAP25, IARS1, PCOLCE, SCARNA13, FARSA-AS1, G3BP1, GLRX5,
TLE6, CHAF1A, TCP1, SNORA29, SNORA20, MRPL18, APOE, CCDC61, SOD2-OT1, ATOX1, CD2BP2, NECAB3, WDCP, MED19, UBE2I, FKBP1B, ERF, PHF1, TMX2, TMX2-CTNND1, SPC24, PCOLCE-AS1, TMA7, CCDC51, RNU6-370P,
WDR6, PHETA2, RAD54L, HGH1, OLMALINC, SNORA84, C21orf58, SH3GL1, CUL9, MIR3651, PCNX3, SUOX, GCN1, MAP3K11, PCNT, B4GALT5, CYC1, CDK2, BAZ2A, RAC3, PDE6G, HNRNPAB, PRMT1, PRR15L, ANKRD39,
TAF6L, UBIAD1, ARHGAP19, ANKRD23, ARHGAP19-SLIT1, EIF4A1, CNPY4, LIX1L, TAF6, ATRIP, H4C3, ACTL10, STIP1, MIR301B, DHH, RITA1, DDX54, NUBP2, SESN2, KMT5C, SYP-AS1, MIR130B, CIRBP, ACAT2, UNG,
TOMM40L, PWWP2A, NAGA, OIP5-AS1, DBP, SNORA48, ATG9B, ZNF8, MIR425, WBP1, NDUFAF3, ERCC2, MIR191, MLST8, MBLAC1, BIVM, ACTL6A, DROSHA, CHD6, DDOST, ARID4A, BLM, TMEM60, MCM5, ASPM,
TRAFD1, SKA2, OTUB2, UGP2, RECQL, CDKN3, DCUN1D4, TMEM161A, POGLUT2, DNAJB5, ZMYM2, BBX, UVRAG, CHCHD6, IMMP1L, LCA5, SLC26A2, AARS1, PSMB3, XRCC3, RAD51B, ZNF774, DDX39A, C5orf22, SPRYD3,
ATP5MC1, ELP4, MSMO1, RRBP1, GGCT, HYCC1, TMEM53, ZNF564, MTFR2, GTF3C5, GOLGB1, ZNF691, MXD4, ZBTB20, ARMH1, ORC2, HBP1, MON1B, DDX19B, YJU2, H2AZ2-DT, HNRNPC, TMEM218, CLK3, TCERG1,
MSANTD4, TCF19, KCTD9, MPHOSPH8, FYN, GOLT1B, CIRBP-AS1, MLH1, GLO1, CNOT1, TMEM160, YIF1A, PXMP2, IER5L, EXOC4, CEP68, ANP32E, MACO1, CEP89, FBH1, TTBK2, WHAMM, TICRR, NUDT2, SFPQ,
CYTH2, DDX49, BPGM, NPHP4, IP6K1, DRC3, MANF, TOP2A, CAMTA1, MYH9, FAAP24, RNF121, HSP90B1, GLCCI1, NUMB, TDRKH-AS1, SCAI, EIF2AK3, FNBP4, GOT1, DCAF7, UBALD2, CNPY3, OSBP, ZNF654,
POLE, GBF1, STT3A-AS1, SPTLC2, GPR108, C9orf85, TRIP10, RGS9BP, CRTC3-AS1, SLC25A42, COPE, FRYL, MLKL, NF2, HAPSTR1, ZFYVE21, RBM15-AS1, SLC2A8, MTMR4, DCAF15, GATAD2A, TESK2, GOLPH3L, MIR3652, MMAB,
PRR11, ANKRD16, INTS3, RAB8A, ALKBH7, STK40, ERG28, PHTF2, PPP3CB, CCHCR1, DNAJB5-DT, MTMR12, HSPA5, RN7SL513P, NCDN, FGD5-AS1, KIAA0319L, EPM2AIP1, NGDN, ARMH4, PSMA3-AS1, H2AZ2, LAPTM4A, ANKHD1, TOM1L2,
KMT5A, GET3, KHSRP, KDM4B, SP1, APOA2, COPS7B, ATF7, DNM2, ACAP2, GBA1, RPS6KA5, CAMTA1-DT, ANKHD1-EIF4EBP3, TCF3, PGD, KIF1B, ARL6IP6, ABHD17B, MVK, DCTN4, CDCA2, SYP, PANK2, FBXO5,
RNA5SP473, RNF13, PPP3CB-AS1, SETD5, PRPF40A, RN7SL385P, COPZ2, MIR5187, PDK2, MOSPD3, PIGO, RFX1, RHCE, EIF5, EFNB2, FKBP3, NR2C2, DGLUCY, JARID2, MIR638, FANCM, RNU2-17P, RBM15, RAP2B, DALRD3,
NDUFA6-DT, TDRKH, MIR5695, NDUFA6, ABHD2, TLE3, AKTIP, AIRIM, CDCA8, KAT6B, TOM1, MIR6879, MIR6791, IFI30, MDC1, STT3A, HNRNPUL1, FER, RPL18A, CBX8, PODNL1, MIR152, KCNAB2, TEDC1, SNORD10,
RAB13, SYCE2, MRPL40, ANKRD27, CA11, FAM174C, PXMP4, THUMPD3-AS1, RAD23A, ZNF497, RNF181, RABEP2, NCOA2, SEPTIN4-AS1, PSMA5, CCDC116, HFE, TFPT, CASKIN1, ZDHHC5, NXT1, E4F1, AKAP8, CTDSP1, HSF4,
GNB3, SNORA67, ALKBH2, TUBB, POLR2E, SERTAD1, TOP1MT, C19orf53, DCXR, C20orf144, MCM7, AP4M1, MIR4746, NARF-IT1, DNAAF2, APOC1, PSMD4, TRIR, CYBC1, MIR3940, GTF2F1, MIR6790, MIR6885, PSPN, RNA5SP383,
PRPF31, ANAPC15, TMEM151A, GSK3A, RNU6-866P, MRPL28, NFKBIB, SAC3D1, SIRT2, PCGF2, PMVK, CDK5RAP3, MIR5088, JARID2-AS1, SNORA28, MIR5004, ZFYVE26, RBM10, INO80B-WBP1, CD68, INO80B, MIR4690, NARF-AS1, MAP1LC3B, FSD2,
RNU6-378P, ZNF776, SIPA1, SNORA68, TPI1, MIDN, NDUFB11, THRA, MRTFA, PITX3, MIR301A, RNU4-14P, ARL2-SNX15, SFXN5, FCER1G, ARL2, MIR4292, ZFP36, RNU6-1042P, TECR, H2AX, FOLR3, RN7SL566P, CRIP1, RNU6-341P,
FBXO31, TXNIP, ZNF875, LGALS1, PDE6D, BEST2, EPN1, RN7SL390P, YDJC, PRMT5, IRF3, TMEM94, B3GALT4, MOGS, MRPL12, RBM23, ZSCAN2, FN3KRP, BORCS6, PRMT5-AS1, RNU4-32P, LINC01431, MAP3K3, TMEM150B, BCL2L12,
LAMTOR4, USP39, OGFOD2, GPR84, TSPYL2, NR2F6, TMEM150A, KANTR, IMPDH2, RBM15B, PCLAF, VPS52, RPS18, TRIP4, CD19, PFN1, SERPINF2, CHD2, MPDU1, MIR26B, RPS19BP1, OSBPL2, UPK1A, GRIK5, MIR4489,
MIR639, MIR4530, RNU6-623P, MMP19, LIPE-AS1, SPSB3, MIR658, ASIC3, DNAJB1, MED24, LAMTOR1, ATF4, FTL, STX5, SERTAD3, ZNF44, FDFT1, PGPEP1, LTN1, RN7SL197P, OXSR1, ZNF586, SHISA7, STOML2, C3,
PET100, PLXNB1, SEPTIN12, MROH1, MIR6752, LMAN2, CYBA, GSTO2, SMIM22, XAB2, ENO3, IRF9, ADAMTS4, MIR4482, MIR6873, ZNF574, RCL1, IGFALS, POLR1E, C2CD2L, THAP8, REPIN1, LAMTOR5-AS1, RPS27, WDR62,
PFDN6, WDR46, DCAF4, UPK1A-AS1, MIR6834, MIR637, ARID3A, ZNF157, ERCC5, TBC1D17, LARS1, CLDN9, NDUFS2, ZNF784, SMCO3, SYCE1L, CDC23, MCM3, PER1, SLC25A41, MMACHC, CCDC163, PCP2, BACE1, MIEF2,
TMEM107, PLEKHG2, HAUS5, ATP5F1D, SORT1, PAN2, IL23A, PTP4A3, CENPA, SLC35F6, ZNF764, CCER2, JUNB, PNKP, RN7SL372P, AKT1S1, PINK1-AS, SENP3-EIF4A1, MIR5684, MRI1, MIR106B, FKBPL, BAX, MIR3175, SNORD118,
STXBP2, HEMK1, MIR93, GZF1, FLII, EME2, VAMP2, MRPS34, NUDCD2, HMMR, TRADD, MIR25, PTOV1-AS2, GIPC1, RELA, PRR7, HMBS, C3orf18, MIR659, MARCHF9, AGFG2, TM7SF2, PLP2, COX6B2, TNPO2,
AGAP2, ELOVL1, MIR6734, CDC20, CLIP3, AURKB, RNU6-416P, IKZF4, SAP30L-AS1, PLTP, ALKBH6, CEP164, SAP30L, LRRC23, JPT1, NT5C, FBXL8, CDK4, ZNF430, EXOSC2, PPP1R27, GAS2, RGL2, MIR1181, DPAGT1,
SPNS1, FANCF, ZNF174, ZSCAN32, ARL6IP4, JAK3, SEPTIN1, RN7SL606P, PNLDC1, SENP3, PRR7-AS1, PGAP6, TROAP, NR1I3, PIAS4, ZNF57, C16orf95, RNU2-62P, EIF3L, CNIH2, MRPL53, TSPAN31, NME3, ADM5, CLPP,
SLC4A2, SOX15, ANAPC5, RNF34, ZNF526, BANF2, CCNG1, ZNHIT2, ANKRD54, DEDD2, VAMP5, ABL1, SMYD5, CBARP, ZBTB9, PRDX2, LSM10, SNAI3, ZNF132, ANGPTL4, ADCK5, NOL12, TREX1, ATF6B, TMEM256,
TMEM256-PLSCR3, MIR210HG, MIR210, MIR4800, DNAH8, MIR4738, LMNTD2, CDK5, KISS1R, MCRIP1, RN7SL650P, UNK, RASSF7, ABCB9, FCHO1, ZNF263, LINC00921, DNAAF3, CHCHD2, VPS35, HERC3, FZD1, AAMP, ECT2, FAM204A,
EWSR1, HLTF, IFT27, VWA5A, DUSP10, BUB3, PIN1, DIAPH3, RSPRY1, SFXN3, HIBADH, DLGAP5, AKR1D1, AEN, NDUFS8, LINC01572, RWDD1, NAP1L4, ATG9A, SNRPF, ZNF101, CREB3L3, EEF1D, TIGD5, INCENP,
PSME3IP1, CENPF, AGPAT5, CKAP2L, PDZD7, ATP5PD, CEP85, ZNF695, OSCP1, ANP32A, ZWINT, PPP2R5E, AMN1, DCP2, ALDH6A1, PNN, MRPL49, OS9, YPEL2, BRIP1, CNNM2, CCNK, ZRANB3, MTR, ANKZF1,
RRP9, CHLSN, SNHG25, IBTK, DGCR8, BBS12, ZC2HC1C, RNF26, AP3M2, MIIP, KANSL2, POLR3K, METTL13, ID2-AS1, FKBP14, STARD7, MAEA, FAR1, MCPH1-AS1, ZMYM5, COQ7, TMEM45A, STARD3NL, PCYOX1L, ORC6,
STIL, CIT, DDX50, ELAC2, CCNL2, PRDM10-DT, IVD, MEGF9, ARID4B, NT5C2, COX14, RSPH1, MGAT5, METTL17, R3HDM1, TENT5B, PNKD, ZSCAN20, FAU, HINT2, SEMA4C, WBP1L, BMF, KLF6, MYH10,
RHBDD3, CABP2, SNORD104, E2F3, KDM4A, PLCL1, SETD3, XPO1, USF3, HCG25, PRDM10, FAM76B, ATP6V0C, USP1, WDR89, TXNDC16, HLTF-AS1, LIN52, KPNB1, PTBP1, ZNF341, CEP57, NLGN2, GRPEL2-AS1, INTS4,
SP3, PUSL1, MTRFR, CREB3L2, HNRNPK, MTHFD2, ERAP1, FDXR, PARP3, CENPM, PPP2R5A, PYCR3, SLC37A1, GPR137C, RMI1, HDAC4, CEP44, TDP1, EFCAB11, TMED1, SNORA50C, DCAKD, AIP, MORF4L2-AS1, RAB40C,
H2AC20, FAM161A, HNRNPLL, MIR8083, YPEL5, STARD7-AS1, GSK3B, GADD45B, H2BC21, ZNF143, HMGB2, MROH8, RNASEH2A, RPN2, PLEKHA8, FERMT3, HINFP, TRIM45, C19orf38, LINC01775, ECH1, SNRNP25, CNEP1R1, TMEM8B, SAMD4B,
WDPCP, FAR1-IT1, GMFG, MAML1, BOLA1, MIR6799, H2AC21, GRHL1, CREBRF, FOXN3-AS1, STAT2, RNU7-40P, SLC5A5, CDHR4, DAZAP2, GGPS1, FBXO8, COPS6, RAP2A, P3H4, TBCCD1, ETV5, PTCRA, FKBP10, MIR7976,
PTMS, PER2, CNFN, H3-3B, KCNK7, ACAP3, KIFC1, MORF4L2, RN7SL279P, MCM2, TPRA1, PKN1, MIR4658, POLR3A, KCNJ14, MIR769, AMDHD2, MRPS12, ENTREP3, FBXO46, CPT1C, RNU6-227P, CD74, CBY3, EEF1A1,
COPS3, DUSP7, GARIN5B, GYS1, SARS2, PDP2, STXBP5, RUVBL2, LINC00324, RRM2, NT5M, ENTPD7, AGAP2-AS1, NR3C2, STXBP5-AS1, DNAJB11, TAPBP, CHD8, TARS2, ECM1, MLF2, DNASE1L2, TIMP1, MIR7113, R3HDM4,
TARBP2, FALEC, ILF2, SELENOH, SLC11A1, BAIAP3, TNFSF13, TNFRSF12A, KLHL33, UTP11, RNU6-118P, RNU6-220P, MIR6751, MIR4749, SPESP1, ZNF500, GALK1, GPAA1, MAP3K12, EFNA2, RPS24, RGS14, SPAG8, C14orf93, ELK1,
MAP2K3, WDR24, JMJD8, PPIL2, ID2, TMEM179B, C2orf68, PLEKHH3, BACC1, RNU4-27P, MIR4691, ATP13A1, MIR642A, MDC1-AS1, ZBTB22, SAMD1, GREP1, NTN5, CLIC1, PRR13, MSH5, ARMC1, TRAPPC14, RN7SL444P, MSH5-SAPCD1,
OR2B2, TTC9B, CANX, C19orf84, RNASEK-C17orf49, FBXL6, SCD, KLF5, RNASEK, LINGO4, MIR6748, ALOX12-AS1, MAMSTR, COX8A, MAPK8IP3, SYVN1, TMPO, SYNE4, TMEM143, APOF, QTRT1
